Sturge-Weber syndrome
Caenorhabditis elegans, Alliance of Genome Resources disease annotations

A vascular disease characterized by intracranial vascular anomaly, leptomeningeal angiomatosis, facial cutaneous vascular malformations, and glaucoma that has material basis in somatic mutation in the GNAQ gene on chromosome 9q21.2.

Identifier: DOID:0111563
Synonyms: angiomatosis oculoorbital-thalamic syndrome; encephalofacial angiomatosis; encephalofacial hemangiomatosis syndrome; encephalotrigeminal angiomatosis; fourth phacomatosis; leptomeningeal angiomatosis
Parent terms: is a hemangioma; is a Neurocutaneous Syndromes; is a Angiomatosis
Evidence codes: IEA electronic annotation

Associated genes (4):
- let-805 (Fibronectin type-III domain-containing protein;SHOCT domain-containing protein): marker via orthology, IEA based on FN1 (Hsa)
- egl-30 (Guanine nucleotide-binding protein subunit alpha): implicated via orthology, IEA based on GNAQ (Hsa)
- zmp-5 (Peptidase metallopeptidase domain-containing protein): marker via orthology, IEA based on MMP2 (Hsa)
- K03B8.6 (uncharacterized protein): marker via orthology, IEA based on MMP9 (Hsa)
